# FEZF2+ POGK+ Layer 6 Glutamatergic Neuron CL0000679

Organism: Homo sapiens
Source: Enrichr library Azimuth Cell Types 2021
Set type: marker genes of a cell type
Resource: https://azimuth.hubmapconsortium.org/

Genes (10):
CDC14A, NPFFR2, CHRM2, KCNK2, POGK, MGAT4C, SEMA3D, CCN2, FEZF2, PLCXD3
